Cell type: Mep-cc, Blood
Species: Homo sapiens
Database: singleCellBase
Papers: Somatic mutations and cell identity linked by Genotyping of Transcriptomes
Tissue: Blood

Markers, PMID 31270458 (1):
- TK1 (thymidine kinase 1)
